Organism: Homo sapiens
Source: miEAA, GO Annotations mature

microRNAs (5):
hsa-miR-766-3p, hsa-miR-181b-5p, hsa-miR-20b-5p, hsa-miR-31-5p, hsa-miR-30c-2-3p

microRNA set: cellular response to tumor necrosis factor (GO:0071356)
